Gene list: A498
Species: Homo sapiens
Database: Harmonizome dataset COSMIC Cell Line Gene Mutation Profiles
Set type: cell line
Association: gene-cell line associations by mutation of gene in cell line
Measurement: gene mutation by data aggregation

Genes (282):
ABCB1, ABCC1, ABCG8, ADGRF1, ADGRG1, ADNP, AFAP1L2, ALK, AMOT, ANK2, ANTXR1, AP1B1, AP4E1, APAF1, APC, APOBEC3C, AQP7, ARHGAP9, ARHGEF6, ARL4AP1, ARNT, ART4, ATP2C1, ATP2C2, ATP5PD,
ATXN3, AUTS2, BACE2, BBS2, BEND2, BEND4, BLTP3A, BMX, BOP1, BTNL3, CAPN15, CARHSP1, CARMIL3, CATSPERG, CCNB3, CCR5, CD83, CDAN1, CDH15, CDH17, CDH6, CDK5RAP2, CHD6, CIT, CMTR2,
CNNM2, CNOT1, CNTRL, COG1, COG4, COL6A6, CRISP3, CSHL1, CST1, CTTNBP2, CUL3, CUX2, DCAF6, DCHS2, DCSTAMP, DENND3, DLG1, DNAH6, DNAH7, DNAH9, DPEP1, DPYD, DST, DUS2, EIF4G2,
ELAPOR2, EPB41L4A, EXO1, EXOC8, FAM111A, FLG, FLNA, FOXP1, FRMPD3, GABRG1, GALNT13, GAS7, GJB7, GOLGA8IP, GRAMD2B, GRB7, GTF2E1, GUCY1A1, HABP2, HAP1, HERC3, HOXB6, HOXB8, HTT, IDE,
IFIT1, IGSF22, IL1RAPL2, IL27RA, IRS1, ITIH6, ITPKB, ITPRID1, JMJD6, KALRN, KCNMA1, KIAA1549, KIAA1671, KISS1R, KLHDC10, KMT2C, KRT38, KRT72, KRTAP11-1, KRTAP4-8, KYAT3, LAMA4, LDLRAD1, LHPP, LRRCC1,
LRRIQ1, LTBP1, LYST, MAFA, MAGEC1, MAGEE1, MEFV, MEGF10, MFSD11, MGA, MGAM, MRGPRX1, MROH7, MRPS34, MRTFB, MTDH, MTMR10, MUC17, MUC3A, MUC3B, MUC4, MYBPC2, MYO3A, NAT10, NECTIN1,
NFAT5, NFATC1, NFATC3, NLRP1, NPL, NPTX1, NR1D1, NTPCR, NUP133, OBSCN, OLFML2A, OR1E2, OR1I1, OR1J1, OR2T3, OR2T6, OR4N5, OTOA, PCDH1, PCDHB2, PCDHB8, PCDHG@, PCDHGA1, PCDHGA2, PCSK4,
PCSK6, PDYN, PDZD2, PGBD1, PIK3C2A, PIK3C2G, PIK3CB, PILRB, PLA2G4C, PLCB1, PLPP2, POLRMT, PPFIBP1, PRG4, PRMT8, PRR12, PRR14L, PRRT4, PSG1, RAB11FIP5, RAB3IP, RB1CC1, RHBDL3, RHCG, RHOF,
RNASEH1, RNPC3, RPA1, RPL3L, RPN1, RPS6KA2, RSPH6A, RTL9, S100A7, SACK1H, SCN7A, SCNN1D, SETD2, SLC17A1, SLC1A7, SLC22A5, SLC25A13, SLC71A1, SLC7A5, SMARCA4, SMARCE1, SORL1, SPRTN, SREK1, SSH1,
STAG1, STRA6, SUPT6H, SVEP1, SYK, SYNGR4, SYNPO2, TAF6, TBC1D24, TCF12, TEX2, THRA, TMEM67, TMPRSS2, TMPRSS4, TNIK, TNNT2, TOB1, TRPM1, TSSK1B, TTC7A, TTN, TXNRD2, UBQLN4, UEVLD,
UGGT1, USH2A, USP10, UVRAG, VEZT, VHL, WDFY4, WDR36, XIRP2, XKRX, XRN2, ZBTB32, ZC3H6, ZC3HAV1, ZCCHC2, ZFAND4, ZGPAT, ZNF180, ZNF235, ZNF254, ZNF285, ZNF341, ZNF345, ZNF479, ZNF525,
ZNF534, ZNF560, ZNF587, ZNF655, ZNF74, ZNF76, ZNF85
